microRNA set: 22418847
Species: Gallus gallus
Database: miEAA, miRBase Pubmed precursor

microRNAs (190):
gga-mir-6640, gga-mir-6676, gga-mir-6591, gga-mir-3594, gga-mir-6652, gga-mir-6573, gga-mir-6596, gga-mir-6559, gga-mir-6712, gga-mir-6557, gga-mir-6678, gga-mir-6704, gga-mir-6679, gga-mir-6600, gga-mir-6691-2, gga-mir-6611, gga-mir-6683, gga-mir-6598, gga-mir-6661, gga-mir-6551, gga-mir-6589, gga-mir-6648-1, gga-mir-6644-2, gga-mir-6547, gga-mir-6616,
gga-mir-6610, gga-mir-6689, gga-mir-6546, gga-mir-6633, gga-mir-6664, gga-mir-222b, gga-mir-6692, gga-mir-6569, gga-mir-6627, gga-mir-6655, gga-mir-6700, gga-mir-6587, gga-mir-6663, gga-mir-6584, gga-mir-6681, gga-mir-6662, gga-mir-6673, gga-mir-6634, gga-mir-6688, gga-mir-6626, gga-mir-6682, gga-mir-6595, gga-mir-6632, gga-mir-6625, gga-mir-365b,
gga-mir-6590, gga-mir-6637-1, gga-mir-6677, gga-mir-6555, gga-mir-6609, gga-mir-6643, gga-mir-6644-1, gga-mir-6630, gga-mir-6653, gga-mir-6542, gga-mir-6592, gga-mir-6566, gga-mir-6695, gga-mir-6710, gga-mir-6672, gga-mir-6543, gga-mir-6604, gga-mir-6607, gga-mir-4732, gga-mir-6671, gga-mir-6639, gga-mir-6680, gga-mir-6619, gga-mir-6709, gga-mir-6563,
gga-mir-6605, gga-mir-6601, gga-mir-6703, gga-mir-6642, gga-mir-6654, gga-mir-6552, gga-mir-6560, gga-mir-6651, gga-mir-6622, gga-mir-6637-2, gga-mir-6617, gga-mir-6554, gga-mir-6631, gga-mir-6646-1, gga-mir-6597, gga-mir-6564, gga-mir-6620, gga-mir-6580, gga-mir-6572, gga-mir-6669, gga-mir-458b, gga-mir-6702, gga-mir-6579-2, gga-mir-6561, gga-mir-6699,
gga-mir-6621, gga-mir-6623, gga-mir-6656, gga-mir-6707, gga-mir-6691-1, gga-mir-6660, gga-mir-6562, gga-mir-6701, gga-mir-6685, gga-mir-6624, gga-mir-6516, gga-mir-6628, gga-mir-6579-1, gga-mir-6550, gga-mir-6577, gga-mir-6614, gga-mir-6545, gga-mir-6629, gga-mir-6670, gga-mir-6583, gga-mir-6666, gga-mir-6594, gga-mir-1684b, gga-mir-6612, gga-mir-124c,
gga-mir-6558, gga-mir-6646-2, gga-mir-6690, gga-mir-6608-1, gga-mir-6657, gga-mir-6575, gga-mir-6686, gga-mir-6658, gga-mir-6578, gga-mir-6568, gga-mir-6635-2, gga-mir-6713, gga-mir-6574, gga-mir-6650, gga-mir-6667, gga-mir-6635-3, gga-mir-6556, gga-mir-6581, gga-mir-6714, gga-mir-6668, gga-mir-6635-1, gga-mir-6549, gga-mir-6708, gga-mir-6645, gga-mir-6571,
gga-mir-6696, gga-mir-6606, gga-mir-6647, gga-mir-6553, gga-mir-6675, gga-mir-6618, gga-mir-6648-2, gga-mir-6694, gga-mir-6711, gga-mir-6641, gga-mir-6615, gga-mir-6706, gga-mir-6659, gga-mir-6599, gga-mir-6697, gga-mir-6693, gga-mir-6582, gga-mir-6586, gga-mir-6602, gga-mir-6567, gga-mir-3524b, gga-mir-6585, gga-mir-6649, gga-mir-6565, gga-mir-6665,
gga-mir-6698, gga-mir-6544, gga-mir-6705, gga-mir-6674, gga-mir-6593, gga-mir-6588, gga-mir-6576, gga-mir-6608-2, gga-mir-6570, gga-mir-6684, gga-mir-6687, gga-mir-6603, gga-mir-3064, gga-mir-6548, gga-mir-6613
